# omphalocele

Organism: Mus musculus
Source: Rat Genome Database disease ontology annotations
Evidence codes: IAGP association of genotype and phenotype; ISO sequence orthology

A physical disorder characterized by a defect in the development of the abdominal wall muscles, resulting in the intestines, liver and other organs to remain outside of the abdomen in a sac.

Genes annotated directly (3):
- Lrp1 (low density lipoprotein receptor-related protein 1): IAGP from MouseDO
- Dnmt1 (DNA methyltransferase 1): ISO from ClinVar PMID:25741868
- Dync1h1 (dynein cytoplasmic 1 heavy chain 1): ISO from ClinVar PMID:25741868

Identifier: DOID:0060327
Synonyms: exomphalos; omphalocoele
Parent terms: is a physical disorder; is a Anatomical Pathological Conditions
